GO term: alphav-beta3 integrin-PKCalpha complex
Species: Sus scrofa
Database: Gene Ontology annotations
Description: A protein complex that consists of an alphav-beta3 integrin complex bound to protein kinase C alpha.
Identifier: GO:0035866
Synonyms: alphav-beta3 integrin-PKCa complex; alphav-beta3 integrin-protein kinase C alpha complex
Parent terms: is a plasma membrane protein complex
Aspect: cellular component
Evidence codes: IEA electronic annotation

Genes annotated directly (1):
- ITGB3 (integrin subunit beta 3): part of, IEA
